Organism: Mus musculus
Source: MSigDB 2026.2.Mm, Mammalian Phenotype Ontology

Members (440):
1700010I14Rik, 4930463O16Rik, 4930590J08Rik, AA467197, Ace, Acrbp, Actl7b, Actrt3, Adad1, Adam1a, Adam2, Adam5, Adam7, Adcy10, Adcy3, Adgrg2, Agfg1, Agtpbp1, Ak9, Akap3, Akap4, Ankrd31, Ano5, Ap1g1, Apob,
Aqp7, Arl2bp, Armc12, Armc2, Armc3, Arrdc5, Aspm, Atat1, Atp1a4, Atp2b4, Atp8b3, AU040320, B4galt1, Baz1a, Bbof1, Best1, Brdt, Brwd1, Bscl2, C2cd6, Cabcoco1, Cabs1, Cabyr, Cadm1, Calr3,
Capza3, Catsper1, Catsper2, Catsper3, Catsper4, Catsperd, Catsperz, Cbfa2t2, Cby3, Ccdc136, Ccdc146, Ccdc157, Ccdc181, Ccdc183, Ccdc188, Ccdc28a, Ccdc34, Ccdc38, Ccdc62, Ccdc63, Ccdc87, Ccer1, Ccin, Ccnyl1, Cct6b,
Cd59b, Cdc14a, Cdk16, Celf3, Cep128, Cep78, Ces5a, Cetn1, Cfap119, Cfap157, Cfap206, Cfap43, Cfap44, Cfap45, Cfap47, Cfap52, Cfap57, Cfap58, Cfap61, Cfap65, Cfap69, Cfap70, Cfap91, Cfap97d1, Cftr,
Chd5, Chdh, Chrna7, Clxn, Cmtm4, Cnbd2, Cnih4, Cnot7, Cnr1, Cox6b2, Cox7b2, Cplx1, Crisp1, Crisp2, Crisp4, Csl, Csnk2a2, Cst3, Cst8, Cstf2t, Ct55, Cul4a, Cyct, Cylc1, Cyp17a1,
Cyp19a1, Dcaf17, Dcaf8, Dcun1d1, Ddhd1, Dlec1, Dnaaf5, Dnaaf6rt, Dnah1, Dnah10, Dnah17, Dnah2, Dnah3, Dnah8, Dnaja1, Dnali1, Dnhd1, Dpcd, Dpy19l2, Drc1, Drc7, Dynlt2a1, Dynlt2b, Dzip1, Efcab5,
Efcab9, Elk1, Emc10, Enkur, Eno4, Ephb6, Eqtn, Esr1, Etv5, Exo1, Fam170a, Fam209, Fam50b, Fbxo24, Fbxo7, Fer1l5, Fhl5, Fkbp4, Foxi1, Foxn1, Frey1, Fshb, Fshr, Fsip1, Fsip2,
Fyn, Galnt3, Galntl5, Gapdhs, Garin1b, Garin2, Garin3, Garin5a, Garin5b, Ggnbp1, Ggt1, Gk2, Glipr1l1, Glra1, Glrb, Gmcl1, Golga2, Golga3, Gopc, Gorasp2, Gpx4, Grid2, Gsk3a, Gt(ROSA)26Sor, Guf1,
Gykl1, H1f7, Hadh, Henmt1, Herc4, Hipk4, Hmgb2, Hoatz, Hspa4, Hspa4l, Iftap, Ing2, Inpp5b, Insl5, Insl6, Iqcf1, Iqcg, Iqch, Iqcn, Iqub, Irgc, Itpripl1, Jund, Katnal2, Katnb1,
Kcng4, Kcnj6, Kcnu1, Kctd13, Kdm3a, Kif9, Kit, Kmt2e, Kpna2, Kpna4, Lancl1, Lcn8, Ldhc, Lgr4, Lhcgr, Lipe, Lrguk, Lrp8, Lrrc23, Lrrc46, Lrrc52, Lrrc56, Lrriq1, Ly6k, Lypd4,
Lztfl1, Mak, Map3k4, Meig1, Mfsd6l, Misfa, Mkrn2, Mlx, Mlxipl, Mns1, Morn2, Mrnip, Mtmr14, Mycbpap, Ncoa5, Ndufa13, Nectin2, Neurl1a, Nfe2l2, Nicol1, Npc1, Npepps, Nphp4, Nsun7, Nup210l,
Nxf2, Oaz3, Odf1, Odf2, Odf4, Ophn1, Oprm1, Or4m1, Orai1, Osbp2, Ovch2, Pcsk4, Pdcl2, Pdilt, Pfn3, Pfn4, Pgap1, Pgk2, Pick1, Pip5k1a, Pithd1, Pla2g3, Pla2g6, Plcd4, Pldi,
Plp1, Pltp, Pmis2, Poc1b, Ppp1cc, Ppp3cc, Ppp3r2, Prkaca, Prm1, Prm2, Prm3, Prnd, Prnp, Prss21, Prss37, Prss50, Prss55, Prss59, Psma8, Psme4, Qrich2, Rabl2, Rapgef6, Reep6, Rimklb,
Rnase9, Rnf133, Ropn1, Ros1, Rpl39l, Rsph6a, Rxrb, Semg1, Septin12, Septin4, Serpina5, Sh2b1, Sirt1, Slc22a14, Slc25a28, Slc26a4, Slc26a8, Slc2a8, Slc9a8, Slc9c1, Slirp, Smap2, Smcp, Smpd1, Sox8,
Spaca1, Spaca4, Spag11a, Spag16, Spag17, Spag6l, Spag9, Spam1, Spata2, Spata20, Spata33, Spata6, Spem1, Spem2, Spesp1, Spmap2, Spmip10, Sppl2c, Ssmem1, Stk33, Strbp, Styx, Styxl1, Sult1e1, Sypl1,
Taf4b, Taf7l, Taldo1, Tas1r1, Tbc1d20, Tbc1d21, Tcte1, Tdrd12, Tdrp, Tekt2, Tekt3, Tekt4, Tent5d, Tex101, Tex19.1, Tex38, Tex44, Tex46, Tex50, Tmem217, Tmem225, Tmem232, Tmem249, Tmf1, Tmprss12,
Tnp1, Tnp2, Tppp2, Tpte, Trim36, Trim41, Trip13, Trpv6, Tsga10, Tsks, Tsnaxip1, Tssk3, Tssk4, Tssk6, Ttc21a, Ttc29, Ttc6, Ttll1, Ttll5, Ttll9, Tulp2, Tusc2, Txnrd3, Ube2b, Ube2j1,
Usp17lc, Usp2, Vdac3, Vdr, Vps13a, Vps54, Wdr62, Wfs1, Wnt7a, Xpo4, Zbtb16, Zdhhc19, Zfy2, Zmym2, Zpbp

Gene list: MP_ABNORMAL_SPERM_PHYSIOLOGY
anomaly in the normal function of spermatozoa
Exact source: MP:0004543
